transport vesicle
Sus scrofa, Gene Ontology annotations

Any of the vesicles of the constitutive secretory pathway, which carry cargo from the endoplasmic reticulum to the Golgi, between Golgi cisternae, from the Golgi to the ER (retrograde transport) or to destinations within or outside the cell.

Identifier: GO:0030133
Synonyms: constitutive secretory pathway transport vesicle
Parent terms: is a cytoplasmic vesicle; part of endomembrane system
Child terms with annotated genes: trans-Golgi network transport vesicle (30); transport vesicle membrane (150); exocytic vesicle (144)
Aspect: cellular component
Evidence codes: IBA biological aspect of ancestor; IEA electronic annotation; ISS sequence or structural similarity

Genes annotated directly (5):
- A0A5G2R7G5: is active in, IBA
- BLOC1S3 (biogenesis of lysosomal organelles complex 1 subunit 3): located in, ISS
- BLOC1S5 (biogenesis of lysosomal organelles complex 1 subunit 5): located in, IEA; ISS
- KCNQ1 (potassium voltage-gated channel subfamily Q member 1): is active in, IEA
- RAB11A (RAB11A, member RAS oncogene family): is active in, IBA

Genes annotated directly: is active in, IBA | located in, IEA (5):
ANKRD27 AP1AR CNST NRSN1 NRSN2

Genes annotated directly: located in, IEA (30):
OVGP1, AVP, PCSK1, BGN, FGFR4, NMNAT2, SSPN, PLEKHF2, FGFR3, NTS, ATP6V1A, SYT13, CHGA, WFS1, TMEM168, PCSK2, GALNT15, CAV2, RAB3A, TSSK4, EXOC3L1, CRISPLD2, APH1B, OXT, C1QTNF5,
IL33, LAPTM5, AZIN2, ATP13A2, AP1G2

Further genes annotated to more specific terms (218):
PPT1 NTF4 UNC13C AP1S3 RASSF9 AP1S2 PHF24 SEMA4C GRIN2A SLC2A4 SYPL1 SEC24B SYN2 SYT9 BORCS5 SYTL2 CLTA RAB12 SEPTIN5 SEPTIN1 NTF3 RABAC1 AMPH SEC13 ATP6V1G2
TMEM163 DLG2 DISC1 SPRED2 SLC18A2 KIF1A SREBF1 SYP AP2B1 DMBT1 SYNPR RPH3A ATP6V1B2 RAB5A PPP1R21 CDK16 STX17 SYTL3 FURIN RAB27A MCTP1 ATP6V1G3 A0A8W4FLU3 SYNGR3 TRIM9
SLC17A5 ECE2 SYT7 RAB3B LAMP5 LOC100625711 NCSTN PHAF1 DTNBP1 MYH9 ATP6V0A1 PTPRF SLC18B1 VTI1A SAR1B SCAMP5 SYNGR1 LAMP1 NKD2 COPS5 STON2 ATM KLHL12 ATP6V1F AP1G1
SNAP91 RPH3AL SEC23B SYPL2 SV2A SYTL1 FGD4 SLC17A7 LRRK2 CLBA1 RAB13 SLC17A8 SAR1A SYT8 PTPRN BIN1 SYT10 IGF1 ATP6V0C SNTB2 USO1 BDNF OTOF TMED7 VTI1B
RAB8A AP2M1 GPR151 SREBF2 SYTL4 SEC31A SLC35D3 CA4 SEC16A STX12 PRRT2 NGF ATP6AP2 RAB8B SLC17A6 AP1S1 ITPR2 A0A287B0H3 SEC16B DOC2A AP1M2 ITPR1 PTPRN2 MT3 STX7
PAM ATP6V1C1 CIDEB SYT2 SYTL5 GIPC1 SORL1 RAB26 GOPC LGI3 SLC35G2 SYT1 SNCA SV2C PEF1 BCL2L1 KIRREL3 SEC24C ANP32E PDCD6 A0A287AA37 TPRG1L SYT12 TAFA4 CADM1
TH A0A8W4F9H1 SEC23IP TRAPPC4 A0A5G2QCF0 SLC18A1 SEPTIN4 ATP6V1G1 KIF1B CPLX3 RAB3D SEC31B SLC18A3 SYNRG SYT6 AP1B1 SNAPIN SV2B AFTPH SYT3 SYNDIG1 SLC6A17 SVOP SCAP SCG3
SYT5 CDC50A UNC13D TMED9 UNC13A SLC32A1 RNF112 CLRN1 SYNGR2 SEC24A IGF2R STX1A GOSR2 SYN1 SLC9B2 CLN3 VMA21 SYN3 CLTB MCTP2 SYNGR4 RAB27B TMEM230 ATP2B1 ITPR3
AP4B1 ICA1 ROGDI SCAMP1 AP1M1 CLTC SLC30A8 SLC35F1 BTBD8 SEC24D CLCN3 SLC30A5 SCGN RAB11FIP5 SYT4 ARPC2 COPS4 SEC23A
